Organism: Homo sapiens
Source: Enrichr library Rummagene transcription factors
Set type: gene sets mined from supplementary tables of open-access papers
Resource: https://rummagene.com/

Genes (19):
FOXP1, GTF2I, MAFB, MAZ, NANOG, NANOGP1, NANOGP8, PAX5, POU5F1, POU5F1B, REST, RREB1, SPI1, TFAP2B, TFDP1, TFDP3, YY1, ZBTB6, ZNF384

Gene list: PMC4522966-12864 2013 7082 MOESM16 ESM.doc-0-FOXG1 FOXG1
Study: PMC4522966
